# gamma-delta T cell differentiation

Organism: Gallus gallus
Source: Gene Ontology annotations
Aspect: biological process
Evidence codes: IEA electronic annotation

The process in which a relatively unspecialized hemopoietic cell acquires specialized features of a gamma-delta T cell. A gamma-delta T cell is a T cell that expresses a gamma-delta T cell receptor complex.

Genes annotated directly (1):
- JAG2 (jagged canonical Notch ligand 2): involved in, IEA

Identifier: GO:0042492
Synonyms: gamma-delta T lymphocyte differentiation; gamma-delta T-cell differentiation; gamma-delta T-lymphocyte differentiation
Parent terms: is a T cell differentiation; is a gamma-delta T cell activation
